# smooth endoplasmic reticulum

Organism: Bos taurus
Source: Gene Ontology annotations
Aspect: cellular component
Evidence codes: IBA biological aspect of ancestor; IEA electronic annotation

The smooth endoplasmic reticulum (smooth ER or SER) has no ribosomes attached to it. The smooth ER is the recipient of the proteins synthesized in the rough ER. Those proteins to be exported are passed to the Golgi complex, the resident proteins are returned to the rough ER and the lysosomal proteins after phosphorylation of their mannose residues are passed to the lysosomes. Glycosylation of the glycoproteins also continues. The smooth ER is the site of synthesis of lipids, including the phospholipids. The membranes of the smooth ER also contain enzymes that catalyze a series of reactions to detoxify both lipid-soluble drugs and harmful products of metabolism. Large quantities of certain compounds such as phenobarbital cause an increase in the amount of the smooth ER.

Genes annotated directly (2):
- RYR2 (ryanodine receptor 2): is active in, IBA | located in, IEA
- RYR1 (ryanodine receptor 1): is active in, IBA | located in, IEA

Genes annotated directly: located in, IEA (5):
SYVN1, GABARAP, JPH4, TH, DMTN

Further genes annotated to more specific terms (9):
NAPEPLD TTYH1 STX17 FTCD CYB5D2 PGRMC2 PGRMC1 HSD3B1 AQP8

Identifier: GO:0005790
Synonyms: SER; smooth ER
Parent terms: is a endoplasmic reticulum
Child terms with annotated genes: smooth endoplasmic reticulum membrane (9)
